# vitamin-K-epoxide reductase (warfarin-insensitive) activity

Organism: Mus musculus
Source: Gene Ontology annotations
Aspect: molecular function
Evidence codes: IEA electronic annotation; ISO sequence orthology

Catalysis of the reaction: 3-hydroxy-2-methyl-3-phytyl-2,3-dihydronaphthoquinone + oxidized dithiothreitol + H2O = 2,3-epoxy-2,3-dihydro-2-methyl-3-phytyl-1,4-naphthoquinone + 1,4-dithiothreitol.

Genes annotated directly (1):
- Vkorc1 (vitamin K epoxide reductase complex, subunit 1): enables, ISO; IEA

Identifier: GO:0047058
Parent terms: is a oxidoreductase activity, acting on CH or CH2 groups, disulfide as acceptor
